Phenotype: protein/peptide accumulation: increased (L-canavanine)
Species: Saccharomyces cerevisiae S288C
Database: Saccharomyces Genome Database phenotype annotations
Parent terms: is a protein/peptide accumulation: increased

Genes whose perturbation gives this phenotype (2):
- PRE1 (proteasome core particle subunit beta 4): conditional, homozygous diploid, increased levels of ubiquitin-protein conjugates in the mutant treated with canavanine; similar resu PMID:2001673
- SLX5 (SUMO-targeted ubiquitin ligase complex subunit SLX5): null, classical genetics PMID:19139279
